PMC3766957 F2
Homo sapiens, Enrichr library PFOCR Pathways 2023

Study: PMC3766957
Set type: genes read from a pathway figure of a published paper
Resource: https://pfocr.wikipathways.org/

Genes (9):
- BAX (BCL2 associated X, apoptosis regulator)
- CPT1C (carnitine palmitoyltransferase 1C)
- FASN (fatty acid synthase)
- IDH1 (isocitrate dehydrogenase (NADP(+)) 1)
- ME1 (malic enzyme 1)
- PC (pyruvate carboxylase)
- PCX
- UCP2 (uncoupling protein 2)
- UCP3 (uncoupling protein 3)
